# regulation of protein K48-linked deubiquitination

Organism: Macaca mulatta
Source: Gene Ontology annotations
Aspect: biological process
Evidence codes: IEA electronic annotation

Any process that modulates the frequency, rate or extent of protein K48-linked deubiquitination.

Genes annotated directly (1):
- OTUD4 (OTU deubiquitinase 4): involved in, IEA

Further genes annotated to more specific terms (2):
PARK7, UBXN1

Identifier: GO:1903093
Parent terms: is a regulation of protein deubiquitination
Regulates: regulates protein K48-linked deubiquitination
Child terms with annotated genes: negative regulation of protein K48-linked deubiquitination (2)
